GO term: iron ion binding
Species: Candida dubliniensis CD36
Database: Gene Ontology annotations
Description: Binding to an iron (Fe) ion.
Identifier: GO:0005506
Synonyms: iron binding
Parent terms: is a transition metal ion binding
Child terms with annotated genes: ferrous iron binding (1); ferric iron binding (3)
Aspect: molecular function
Evidence codes: IEA electronic annotation

Genes annotated directly: enables, IEA (27):
- CD36_33310 (uncharacterized protein)
- ERG3 (C-5 sterol desaturase)
- ERG251 (Erg251p)
- CD36_52680 (uncharacterized protein)
- CD36_53820 (uncharacterized protein)
- ALK3-A (uncharacterized protein)
- CD36_46510 (uncharacterized protein)
- HQD2 (uncharacterized protein)
- GLT1 (glutamate synthase (NADH))
- CD36_40350 (uncharacterized protein)
- ERG5 (C-22 sterol desaturase)
- SUR2 (sphingosine hydroxylase)
- CD36_30790 (3-hydroxyanthranilate 3,4-dioxygenase)
- ALK8 (Alk8p)
- CD36_16110 (uncharacterized protein)
- ALK2 (Alk2p)
- OFD1 (oxidative DNA demethylase)
- CD36_44030 (uncharacterized protein)
- CD36_21520 (uncharacterized protein)
- CYP52A5 (uncharacterized protein)
- SCS7 (fatty acid alpha-hydroxylase)
- CDG1 (Cdg1p)
- ERG11 (sterol 14-demethylase)
- DIT2 (putative cytochrome)
- ALK6 (Alk6p)
- ERG25 (methylsterol monooxygenase)
- CD36_15560 (uncharacterized protein)

Further genes annotated to more specific terms (2):
CD36_71010, YFH1
